Ascending aortic dilatation
Homo sapiens, DisGeNET, all sources

UMLS: C3889085
Class: Anatomical Abnormality

Score below 0.1, mostly text-mined (7):
TGFB1, ESR1, MMP2, MMP9, TGFBR2, HDAC3, APLN
